Organism: Danio rerio
Source: Alliance of Genome Resources disease annotations
Evidence codes: IEA electronic annotation

Associated genes (8):
- ihha (Indian hedgehog signaling molecule a): marker via orthology, IEA based on IHH (Hsa)
- mhc2daa (major histocompatibility complex class II DAA gene): implicated via orthology, IEA based on HLA-DQA1 (Hsa)
- ihhb (Indian hedgehog signaling molecule b): marker via orthology, IEA based on IHH (Hsa)
- mhc2dga (major histocompatibility complex class II DGA gene): implicated via orthology, IEA based on HLA-DQA1 (Hsa)
- mir223 (microRNA 223): marker via orthology, IEA based on MIR223 (Hsa)
- zgc:123107 (zgc:123107): implicated via orthology, IEA based on HLA-DQA1 (Hsa)
- si:busm1-194e12.8 (si:busm1-194e12.8): implicated via orthology, IEA based on HLA-DQA1 (Hsa)
- cd86 (CD86 molecule): marker via orthology, IEA based on CD86 (Hsa)

Disease: intestinal schistosomiasis
A schistosomiasis that involves parasitic infection of the intestine caused by Schistosoma mansoni, Schistosoma intercalatum or Schistosomiasis japonicum. The symptoms include fever, cough, abdominal pain, diarrhea, hepatosplenomegaly, colonic polyposis with bloody diarrhea and eosinophilia.
Identifier: DOID:0050597
Synonyms: intestinal schistosomiases
Parent terms: is a schistosomiasis; is a intestinal disease
